# Citrullinemia Type 2

Organism: Homo sapiens
Source: Rat Genome Database disease ontology annotations
Evidence codes: IAGP association of genotype and phenotype; IEP expression pattern

Genes annotated directly (2):
- ARG1 (arginase 1): IEP PMID:3369364
- SLC25A13 (solute carrier family 25 member 13): IAGP from ClinVar; IAGP from ClinVar PMID:10369257; IAGP from ClinVar PMID:11153906; 9 more

Identifier: DOID:9009138
Synonyms: CITRIN DEFICIENCY; Citrullinemia Type II
Parent terms: is a citrullinemia
Child terms with annotated genes: neonatal-onset type II citrullinemia (1); adult-onset type II citrullinemia (1)
